Organism: Canis lupus familiaris
Source: Gene Ontology annotations
Aspect: cellular component
Evidence codes: IBA biological aspect of ancestor; IEA electronic annotation

Genes annotated directly (2):
- KLHL40 (kelch like family member 40): is active in, IBA | located in, IEA
- MYL4 (myosin light chain 4): is active in, IBA | located in, IEA

Genes annotated directly: located in, IEA (9):
- LMOD3 (leiomodin 3)
- MYBPC3 (myosin binding protein C3)
- MYH1 (myosin heavy chain 1)
- MYH2 (myosin heavy chain 2)
- MYL3 (myosin light chain 3)
- MYL7 (myosin light chain 7)
- PPP1R12A (protein phosphatase 1 regulatory subunit 12A)
- PPP1R12B (protein phosphatase 1 regulatory subunit 12B)
- UNC45B (unc-45 myosin chaperone B)

Further genes annotated to more specific terms (21):
MYBPC2, NBR1, MYOM3, TRIM63, MYBPHL, TTN, IGSF22, A0A8I3PVT0, LRRC39, KLHL41, SPTBN1, LMOD2, CMYA5, PPP2R5A, MYBPC1, MYOM2, SMPX, DST, MYBPH, MYOM1, SMTNL1

GO term: A band
The dark-staining region of a sarcomere, in which myosin thick filaments are present; the center is traversed by the paler H zone, which in turn contains the M line.
Identifier: GO:0031672
Synonyms: A disc; anisotropic disc; Q disc; transverse disc
Parent terms: is a cellular anatomical structure; part of sarcomere
Child terms with annotated genes: M band (22); H zone (1)
